microRNA set: endoplasmic reticulum
Species: Homo sapiens
Database: miEAA, miRPathDB GO Cellular component mature

microRNAs (14):
hsa-miR-29c-3p, hsa-miR-324-3p, hsa-miR-146a-5p, hsa-miR-29b-3p, hsa-miR-30a-5p, hsa-miR-1204, hsa-miR-7-5p, hsa-miR-155-5p, hsa-miR-6850-3p, hsa-miR-100-5p, hsa-miR-1-3p, hsa-miR-124-3p, hsa-miR-99a-5p, hsa-miR-29a-3p
